leiomyomatosis
Mus musculus, Alliance of Genome Resources disease annotations

A leiomyoma that is multiple and diffuse.

Identifier: DOID:5138
Synonyms: leiomyomatoses
Parent terms: is a leiomyoma
Evidence codes: IEA electronic annotation

Associated genes (2):
- Cd44 (CD44 antigen): marker via orthology, IEA based on CD44 (Hsa)
- Fh1 (fumarate hydratase 1): implicated via orthology, IEA based on FH (Hsa), FUM1 (Sce)
